Phenotype: abnormal incomplete closing of the neural fold
Species: Xenopus laevis
Database: Xenbase phenotype annotations
Description: Abnormally incompletely closed neural fold.
Identifier: XPO:0103452
Synonyms: abnormally incompletely closed neural fold

Genes whose perturbation gives this phenotype (9):
- dsp.S (desmoplakin S homeolog): morpholino injection PMID:30935896
- lrp2.L (LDL receptor related protein 2 L homeolog): morpholino injection PMID:33500317; CRISPR PMID:33500317
- dvl2.S (dishevelled segment polarity protein 2 S homeolog): mRNA injection PMID:26079437
- pou5f3.3.L (POU class 5 homeobox 3, gene 3 L homeolog): morpholino injection PMID:16860542
- pou5f3.2.S (POU class 5 homeobox 3, gene 2 S homeolog): morpholino injection PMID:16860542
- dsp.L (desmoplakin L homeolog): morpholino injection PMID:30935896
- dvl2.L (dishevelled segment polarity protein 2 L homeolog): mRNA injection PMID:26079437
- pou5f3.3.S (POU class 5 homeobox 3, gene 3 S homeolog): morpholino injection PMID:16860542
- pou5f3.2.L (POU class 5 homeobox 3, gene 2 L homeolog): morpholino injection PMID:16860542
